Organism: Gallus gallus
Source: Gene Ontology annotations
Aspect: biological process
Evidence codes: IEA electronic annotation

Genes annotated directly (1):
- HNF1B (HNF1 homeobox B): involved in, IEA

GO term: regulation of pronephros size
Any process that modulates the size of a pronephric kidney.
Identifier: GO:0035565
Synonyms: regulation of pronephric kidney size
Parent terms: is a regulation of kidney size; part of pronephros morphogenesis
